microarray, dataset: he07
Homo sapiens, Enrichr library Enrichr Users Contributed Lists 2020

Set type: gene lists contributed by users
Resource: https://maayanlab.cloud/Enrichr

Genes (138):
PHACTR4, MBD6, ZNF629, ZZEF1, SLC45A4, ANKRD12, HTT, POLR2A, SORL1, ZFC3H1, FASN, MACF1, SRRM2, NIPBL, NWD1, TBC1D9B, MYH9, ATP2B4, ARAP3, EGFR, EVPL, FNBP1, SON, RBM33, SH3PXD2A,
SLC9A1, HCFC1, CHD7, TNS3, SETBP1, TFAP2A, OTX1, ZCCHC14, SPEN, MYH10, CDC42BPB, ATXN2, ZMIZ1, GOLGA4, SF3A1, RFX1, LARP1, SEMA4B, NFIX, DOCK8, SAFB2, D2HGDH, NCOA6, POM121C, ASXL2,
GRAMD4, PLXNB2, FLNB, DNMT1, SRGAP3, SYNE2, MYO5C, CKAP5, ULK1, POM121B, PTPRF, TRRAP, DYNC1H1, NAV2, NOTCH3, TACC2, NFE2L1, USP34, WNK2, UBR5, ARID1A, NTNG1, IQSEC1, SMG1, ZNF462,
GOLGA3, ACACA, NKTR, SNAPC4, RAI1, EP300, CLSTN1, NFIC, POM121, MYH14, LRP5, TAF15, SCARA3, DAGLA, LAMA5, NHSL3, SLCO3A1, NCOR2, LSP1, VANGL2, TTC17, AHNAK, FOXK1, ZDHHC8, GOLGB1,
AKAP13, SVIL, SETD2, TBC1D2B, RERE, ZMYM3, RBM6, ATRN, TPR, ZNF142, SLC23A2, FBLN2, TRIM56, MYOF, ABR, ZMYND8, HERC1, EIF4G1, CACHD1, BRD10, PHRF1, ITGB4, PRPF8, MYCBP2, FBRS,
NOTCH1, ITPR3, SGSM2, PLEKHG1, HIPK2, TNS1, ZMIZ2, PLA2G4B, NXF1, BCOR, PHF2, ANKRD11, JMJD7-PLA2G4B
